Organism: Homo sapiens
Source: Harmonizome dataset Pathway Commons Protein-Protein Interactions
Set type: interacting protein
Association: protein-protein associations from low-throughput or high-throughput protein-protein interaction data
Measurement: association by data aggregation

Genes (93):
- EEF1G (eukaryotic translation elongation factor 1 gamma)
- PMS2 (PMS1 homolog 2, mismatch repair system component)
- ASS1 (argininosuccinate synthase 1)
- ACER3 (alkaline ceramidase 3)
- RAPGEFL1 (Rap guanine nucleotide exchange factor like 1)
- EIF2A (eukaryotic translation initiation factor 2A)
- SPAG7 (sperm associated antigen 7)
- AGR2 (anterior gradient 2, protein disulphide isomerase family member)
- TMSB4X (thymosin beta 4 X-linked)
- ACTG2 (actin gamma 2, smooth muscle)
- ELP6 (elongator acetyltransferase complex subunit 6)
- SQSTM1 (sequestosome 1)
- CAB39L (calcium binding protein 39 like)
- CKAP4 (cytoskeleton associated protein 4)
- TRIM23 (tripartite motif containing 23)
- TXN2 (thioredoxin 2)
- HNRNPA1 (heterogeneous nuclear ribonucleoprotein A1)
- ZER1 (zyg-11 related cell cycle regulator)
- NDFIP2 (Nedd4 family interacting protein 2)
- FBXO32 (F-box protein 32)
- ACTG1 (actin gamma 1)
- UPF1 (UPF1 RNA helicase and ATPase)
- MAP2K6 (mitogen-activated protein kinase kinase 6)
- ABCC3 (ATP binding cassette subfamily C member 3)
- PILRB (paired immunoglobin like type 2 receptor beta)
- GSTP1 (glutathione S-transferase pi 1)
- TMEM147 (transmembrane protein 147)
- ANXA6 (annexin A6)
- COPA (coat protein complex I subunit alpha)
- NDUFS8 (NADH:ubiquinone oxidoreductase core subunit S8)
- EXOC3 (exocyst complex component 3)
- CKB (creatine kinase B)
- MUC2 (mucin 2, oligomeric mucus/gel-forming)
- EEF2 (eukaryotic translation elongation factor 2)
- PTP4A2 (protein tyrosine phosphatase 4A2)
- GPRC5C (G protein-coupled receptor class C group 5 member C)
- APRT (adenine phosphoribosyltransferase)
- MLH1 (mutL homolog 1)
- FCGBP (Fc gamma binding protein)
- NCF4 (neutrophil cytosolic factor 4)
- FLNB (filamin B)
- IL20RA (interleukin 20 receptor subunit alpha)
- UBC (ubiquitin C)
- SAFB (scaffold attachment factor B)
- RNF5 (ring finger protein 5)
- RAD23B (RAD23 nucleotide excision repair protein B)
- SELENBP1 (selenium binding protein 1)
- NONO (non-POU domain containing octamer binding)
- CTSB (cathepsin B)
- ATP5MC3 (ATP synthase membrane subunit c locus 3)
- SLC25A23 (solute carrier family 25 member 23)
- HM13 (histocompatibility minor 13)
- STAP2 (signal transducing adaptor family member 2)
- CLIC1 (CLIC family member 1)
- PARVA (parvin alpha)
- MYL6 (myosin light chain 6)
- RICTOR (RPTOR independent companion of MTOR complex 2)
- PLPP2 (phospholipid phosphatase 2)
- FLNC (filamin C)
- ALDOA (aldolase, fructose-bisphosphate A)
- CAPN5 (calpain 5)
- PTGS2 (prostaglandin-endoperoxide synthase 2)
- SPTAN1 (spectrin alpha, non-erythrocytic 1)
- IGKC (immunoglobulin kappa constant)
- DDX47 (DEAD-box helicase 47)
- SERPINF1 (serpin family F member 1)
- ANXA2 (annexin A2)
- NDRG1 (N-myc downstream regulated 1)
- RPS16 (ribosomal protein S16)
- PTPRH (protein tyrosine phosphatase receptor type H)
- RPS5 (ribosomal protein S5)
- HSD17B3 (hydroxysteroid 17-beta dehydrogenase 3)
- NT5C3B (5'-nucleotidase, cytosolic IIIB)
- PARP12 (poly(ADP-ribose) polymerase family member 12)
- VAMP8 (vesicle associated membrane protein 8)
- AIFM1 (apoptosis inducing factor mitochondria associated 1)
- DES (desmin)
- CREB3 (cAMP responsive element binding protein 3)
- SEC61A1 (SEC61 translocon subunit alpha 1)
- RRBP1 (ribosome binding protein 1)
- VPS51 (VPS51 subunit of GARP complex)
- LGALS4 (galectin 4)
- ARAF (A-Raf proto-oncogene, serine/threonine kinase)
- GABARAP (GABA type A receptor-associated protein)
- IFITM1 (interferon induced transmembrane protein 1)
- PTGDS (prostaglandin D2 synthase)
- TMEM222 (transmembrane protein 222)
- DNAJC1 (DnaJ heat shock protein family (Hsp40) member C1)
- ACO2 (aconitase 2)
- TPRG1L (tumor protein p63 regulated 1 like)
- RPS2 (ribosomal protein S2)
- CUTA (cutA divalent cation tolerance homolog)
- TAGLN (transgelin)

Set: ABHD16A
abhydrolase domain containing 16A. A cluster of genes, BAT1-BAT5, has been localized in the vicinity of the genes for tumor necrosis factor alpha and tumor necrosis factor beta. These genes are all within the human major histocompatibility complex class III region. The protein encoded by this gene is thought to be involved in some aspects of immunity. Alternatively spliced transcript variants have been described. [provided by RefSeq, Apr 2010] (NCBI Entrez Gene Database, 7920)
Link: http://www.ncbi.nlm.nih.gov/gene/7920
